Phenotype: decreased triiodothyronine level
Species: Mus musculus
Database: Mouse Genome Informatics, Mammalian Phenotype annotations of single-gene genotypes
Description: reduced amount of a thyroid hormone that regulates growth and development, controls some metabolic processes and body temperature, and negatively regulates secretion of thyrotropin by the pituitary gland
Identifier: MP:0005473
Synonyms: decreased T3 level; reduced T3 level; reduced triiodothyronine level
Parent terms: is a abnormal triiodothyronine level; is a decreased hormone level
Child terms with annotated genes: decreased circulating triiodothyronine level (19)

Genes whose perturbation gives this phenotype (7):
- Ghr (growth hormone receptor): Ghr<tm1Jjk>/Ghr<tm1Jjk> PMID:10631109
- Smpd3 (sphingomyelin phosphodiesterase 3, neutral): Smpd3<tm1Wst>/Smpd3<tm1Wst> PMID:15764706
- Slco1c1 (solute carrier organic anion transporter family, member 1c1): Slco1c1<tm1.1Arte>/Slco1c1<tm1.1Arte> PMID:22294745
- Slc16a2 (solute carrier family 16 (monocarboxylic acid transporters), member 2): Slc16a2<tm1.1Sref>/Y PMID:16709608
- Trhr (thyrotropin releasing hormone receptor): Trhr<tm1Bau>/Trhr<tm1Bau> PMID:14988432
- 4931414P19Rik (RIKEN cDNA 4931414P19 gene): 4931414P19Rik<em1Lych>/4931414P19Rik<em1Lych> PMID:28230092
- Runx2 (runt related transcription factor 2): Runx2<tm1Kish>/Runx2<+> PMID:20375239

Further genes annotated to more specific terms (17):
Igsf1, Edn2, Dio3, Ncor1, Frk, Slc5a5, Thra, Tg, Itprid2, Pax8, Crym, Med1, Slc26a7, Ttr, htd, Arrdc3, Tshr
